# cytoplasmic ubiquitin ligase complex

Organism: Sus scrofa
Source: Gene Ontology annotations
Aspect: cellular component
Evidence codes: IEA electronic annotation

A ubiquitin ligase complex found in the cytoplasm.

Genes annotated directly (3):
- HDAC6 (histone deacetylase 6): part of, IEA
- PLAA (phospholipase A2 activating protein): part of, IEA
- VCP (valosin containing protein): part of, IEA

Further genes annotated to more specific terms (7):
HERPUD1, UBE2J1, SYVN1, FAM8A1, SEL1L, ELOB, OS9

Identifier: GO:0000153
Parent terms: is a ubiquitin ligase complex; part of cytoplasm
Child terms with annotated genes: ER ubiquitin ligase complex (6); VCB complex (1)
